Organism: Bos taurus
Source: Gene Ontology annotations
Aspect: cellular component
Evidence codes: IBA biological aspect of ancestor; IEA electronic annotation; ISS sequence or structural similarity

Genes annotated directly (4):
- BRCA1 (BRCA1 DNA repair associated): located in, IEA | is active in, IBA
- RRS1 (ribosome biogenesis regulator 1 homolog): located in, IEA; ISS
- RAD50 (RAD50 double strand break repair protein): is active in, IBA
- PSMC3IP (PSMC3 interacting protein): is active in, IBA

Genes annotated directly: located in, IEA (23):
- ADD3 (adducin 3)
- AGO3 (argonaute RISC catalytic component 3)
- CDX2 (caudal type homeobox 2)
- CHEK1 (checkpoint kinase 1)
- DNMT3L (DNA methyltransferase 3 like)
- HORMAD1 (HORMA domain containing 1)
- KIFAP3 (kinesin associated protein 3)
- LRPPRC (leucine rich pentatricopeptide repeat containing)
- MSH4 (mutS homolog 4)
- NCAPG (non-SMC condensin I complex subunit G)
- NCAPG2 (non-SMC condensin II complex subunit G2)
- NEK2 (NIMA related kinase 2)
- NIFK (nucleolar protein interacting with the FHA domain of MKI67)
- NOL6 (nucleolar protein 6)
- RAD21 (RAD21 cohesin complex component)
- RCC1 (regulator of chromosome condensation 1)
- REC8 (REC8 meiotic recombination protein)
- SMC1B (structural maintenance of chromosomes 1B)
- SMC2 (structural maintenance of chromosomes 2)
- SMC4 (structural maintenance of chromosomes 4)
- SUN2 (Sad1 and UNC84 domain containing 2)
- TEX11 (testis expressed 11)
- TUBG1 (tubulin gamma 1)

Genes annotated directly: is active in, IBA | located in, IEA (4):
SHOC1, IHO1, DMC1, RAD51

Further genes annotated to more specific terms (23):
HORMAD2, SYCP3, BRCA2, BLM, RNF212, SYCE3, SYCE1, RAD9A, MEI4, RAD9B, SYCP1, KASH5, RNF212B, TEX12, RAD1, C10H14orf39, SYCE1L, PLK1, SYCP2, FKBP6, WAPL, SYN1, HUS1

GO term: condensed nuclear chromosome
A highly compacted molecule of DNA and associated proteins resulting in a cytologically distinct nuclear chromosome.
Identifier: GO:0000794
Parent terms: is a nuclear chromosome; is a condensed chromosome
Child terms with annotated genes: recombination nodule (1); checkpoint clamp complex (4); synaptonemal structure (27)
